# HLCS

Organism: Homo sapiens
Source: miEAA, miRTarBase mature

microRNAs (32):
hsa-miR-1224-3p, hsa-miR-1306-5p, hsa-miR-146a-3p, hsa-miR-203b-3p, hsa-miR-204-5p, hsa-miR-211-5p, hsa-miR-218-5p, hsa-miR-2276-5p, hsa-miR-3620-3p, hsa-miR-3691-3p, hsa-miR-4287, hsa-miR-4469, hsa-miR-4539, hsa-miR-4685-3p, hsa-miR-4767, hsa-miR-5193, hsa-miR-5196-3p, hsa-miR-587, hsa-miR-6072, hsa-miR-642a-5p, hsa-miR-6747-3p, hsa-miR-6749-3p, hsa-miR-6752-3p, hsa-miR-6778-3p, hsa-miR-6791-3p,
hsa-miR-6829-3p, hsa-miR-6832-3p, hsa-miR-6836-3p, hsa-miR-6870-3p, hsa-miR-6891-3p, hsa-miR-6892-3p, hsa-miR-8485
